Organism: Sus scrofa
Source: Gene Ontology annotations
Aspect: biological process
Evidence codes: IBA biological aspect of ancestor; IEA electronic annotation

Genes annotated directly (1):
- SACK1D (scaffolding CK1 anchoring protein D): involved in, IBA; IEA

GO term: protein localization to mitotic spindle
A process in which a protein is transported to, or maintained in, a location within a mitotic spindle.
Identifier: GO:1902480
Synonyms: protein localisation in mitotic spindle; protein localisation to mitotic spindle; protein localization in mitotic spindle
Parent terms: is a protein localization to microtubule cytoskeleton
